microRNA set: U2-type catalytic step 1 spliceosome
Species: Homo sapiens
Database: miEAA, miRPathDB GO Cellular component mature

microRNAs (3):
- hsa-miR-877-3p
- hsa-miR-484
- hsa-miR-4454
